# negative regulation of pancreatic juice secretion

Organism: Macaca mulatta
Source: Gene Ontology annotations
Aspect: biological process
Evidence codes: IEA electronic annotation

Any process that decreases the rate, frequency or extent of pancreatic juice secretion, the regulated release of pancreatic juice by the exocrine pancreas into the upper part of the intestine.

Genes annotated directly (3):
- STK39 (serine/threonine kinase 39): involved in, IEA
- WNK3 (WNK lysine deficient protein kinase 3): involved in, IEA
- NR1H3 (nuclear receptor subfamily 1 group H member 3): involved in, IEA

Identifier: GO:0090188
Parent terms: is a negative regulation of secretion; is a negative regulation of digestive system process; is a regulation of pancreatic juice secretion
Regulates: negatively regulates pancreatic juice secretion
